Compound: PD085860
Species: Homo sapiens
Database: Probes & Drugs

Targets (10):
- AAK1 (AP2 associated kinase 1): biochemical pActivity 5.23
- CSNK1A1 (casein kinase 1 alpha 1): biochemical pActivity 5.04
- CSNK1G1 (casein kinase 1 gamma 1): biochemical pActivity 5.02
- JAK1 (Janus kinase 1): biochemical pActivity 5.36
- PAK4 (p21 (RAC1) activated kinase 4): biochemical pActivity 5.03
- PIK3CA (phosphatidylinositol-4,5-bisphosphate 3-kinase catalytic subunit alpha): biochemical pActivity 5.61
- PIK3CB (phosphatidylinositol-4,5-bisphosphate 3-kinase catalytic subunit beta): biochemical pActivity 6.31
- PIK3CD (phosphatidylinositol-4,5-bisphosphate 3-kinase catalytic subunit delta): biochemical pActivity 6.15
- PIK3CG (phosphatidylinositol-4,5-bisphosphate 3-kinase catalytic subunit gamma): biochemical pActivity 7.76
- PIP4K2C (phosphatidylinositol-5-phosphate 4-kinase type 2 gamma): biochemical pActivity 5.97
